# EGR1 (early growth response 1)

Organism: Homo sapiens
Source: ChEA3 tissue library, lung
Content: genes co-expressed with the factor in samples of this tissue

Co-expressed genes (300):
NR4A1, FOSB, JUN, BTG2, FOS, KLF4, ZFP36, ATF3, JUNB, SOCS3, EGR2, EGR3, SLC25A25, TRIB1, HBEGF, ZFP36L1, RHOB, MCL1, ETS2, TOB2, CCN1, CSRNP1, SGK1, BMP2, HLF,
GEM, PIGA, NCOA7, SELENOP, NFKBIZ, CACNA2D2, SFTPA1, NXF1, CBX7, DLC1, IQCN, CRTAC1, BCL6, C11orf96, TCIM, ERG, SFTPC, IER2, SFTPA2, ENTREP1, WIF1, LAMP3, CGNL1, EFCC1, SRSF5,
SCN4B, UBL3, STEAP4, TMPRSS2, TNS1, TP53INP2, KLF9, LTBP4, NR4A3, WSB1, SPRY4, TNS2, MTARC2, ICAM4, ID4, CEBPD, CYYR1, SLC19A2, PRELP, CD34, CITED2, CYBRD1, ADAMTS1, ABI3BP, FLRT3,
ADH1B, BHLHE40, MGP, TLE2, BCL6B, NPNT, AOC3, VEGFD, SRF, SYNPO, PPP1R15A, TMT1A, CRY2, SHANK3, SDC4, ECM2, TAPT1, PLA2G4F, LGI3, CD93, SOCS2, SELENBP1, GATA6, DDX3Y, DUSP6,
SFTPD, RAI2, IL1R1, SLC15A2, OTUD1, DPT, ZBTB4, SFTA3, TNXB, TIMP3, ABCA8, IL6R, ARHGEF15, CTSO, GABBR1, EPAS1, TBX4, ACADL, RAB11FIP1, KLF6, CD302, KLF10, CHRDL1, NR4A2, PER1,
ADGRF5, GARIN4, RBM6, LMTK1, FMO2, ICAM1, CALCOCO1, SPARCL1, PPP1R13B, PDZD2, ARGLU1, C7, LAPTM4A, LDLR, ABCA3, CLIC5, IGSF10, KCNS3, SIK1, NEDD9, SFTPB, C1QTNF7, ADCY4, ADAMTS7P3, SUSD6,
ANKRD29, EMP2, SLIT3, SLC34A2, PLXNA2, SUSD2, ACE, TDRD10, RNF145, GAS7, TSPAN12, MMP28, RGL1, CIRBP, DUSP1, DUOX1, A2M, FAM107A, EFNB2, HEYL, MIDN, LRIG1, MGAT3, ADARB1, ZMAT1,
ICAM5, HSPA12B, RASGRF1, NPR1, TMEM125, MAMDC2, ANOS1, ATP2C2, ZFAND5, SNX1, KDM6B, FHDC1, SGMS2, KLF2, FBLN1, CDH5, SCNN1B, FOSL2, AQP1, NOTCH4, PTPN21, KANK2, ELAPOR2, PODN, MICOS10-NBL1,
CXCL2, DAAM2, RCAN1, IL33, SLC39A8, RP5-1052I5.2, APOLD1, VEGFA, ARAP3, PID1, ECHDC2, AQP4, ROBO4, SEMA4A, ERRFI1, TPPP, IKZF4, RASL11A, ALS2CL, MEF2A, FAM20A, NHSL1, STAT6, ADAMTSL4, HSPB8,
JMJD7-PLA2G4B, COL6A6, MAN2C1, THBD, YTHDC1, SIRT1, CH507-42P11.8, NRBP2, DHCR24, STING1, ADAMTS8, SH3D19, CLDN18, MYO15B, AGR3, JUND, MMRN2, ARAP1, AC093787.1, C3, HSD17B6, SHROOM4, USP54, FHL5, LATS2,
MFSD2A, SLC46A2, DRAM1, TMEM63B, MAFB, KCTD12, MEGF6, ITPKC, RAPGEF3, TTLL3, AGER, EDNRB, SKI, ZNF10, LMO7, BMP5, SACK1E, STAT3, SOX7, MAOB, ARHGAP31, MIDEAS, GPD1L, FAM13C, GRIA1,
FHL1, HDAC7, SWAP70, PLPP3, CMKLR1, N4BP1, ITM2B, LHFPL6, WWC2, ARC, BRD2, GDF10, CYP2B7P, GIMAP8, LGI4, SLC5A9, CASKIN2, AHCYL2, UBA7, RTL5, SLC12A4, SCNN1G, C1orf21, CLEC14A, C2
